# nutrient utilization: absent (raffinose)

Organism: Saccharomyces cerevisiae S288C
Source: Saccharomyces Genome Database phenotype annotations

Genes whose perturbation gives this phenotype (1):
- SUC2 (beta-fructofuranosidase SUC2): reduction of function, classical genetics PMID:7040163

Parent terms: is a nutrient utilization: absent
